Organism: Homo sapiens
Source: ChEA3 tissue library, upper GI
Content: genes co-expressed with the factor in samples of this tissue

Co-expressed genes (300):
CBLIF, PIK3C2G, ATP4B, ATP4A, SLC60A1, MYRF, MECOM, CCKAR, ARHGEF28, YBX1P7, HTR1B, DGKD, SIDT2, RALGAPA2, RP11-40A7.2, CA9, LRIG1, B4GALNT3, TRIM50, CLDN18, TMPRSS2, TC2N, PGA4, KCNJ16, NDFIP1P1,
VSIG2, COX5BP3, SETP10, FGD4, CAPN13, PGA5, RP11-430H12.2, SLC4A4, RPL17P17, BHLHA15, RP11-57K17.1, CFL1P3, AKR7A3, VSIG1, BNIP3P8, KCTD10P1, RP11-382D8.3, UNC5CL, HMGCS2, SSXP10, SIK2, TAS2R20, ARSDP1, LYZ, PGA3,
ASPH, XYLT2, PSCA, DCAF12L1, RPL7L1P2, PNPLA7, EIF4EBP1P1, FAM107B, CTD-2005D20.1, RP4-814D15.1, MARK3P1, ADH1C, IL33, AC003989.4, BX842568.2, NDUFA3P1, SF3A3P1, EGLN1P1, RP11-629O1.3, RAB11FIP1P1, ATP1B1, MLPH, RP11-5N19.3, GPRC5C, CTD-2275D10.2,
RP11-334L9.1, RP11-576C2.1, CKMT2, EEIG1, TCF3P1, GATA4, RP4-809F4.1, AQP4, RP11-1J11.1, C1QL3, EFCAB14, HNRNPA1P49, FAT3, RP11-17E4.1, CA15P1, AP004289.2, SLC41A2, FMO5, HID1, ACER2, RP11-445J14.1, LDHAL6EP, KCNQ1, HMGN1P12, BNIP3P25,
MUC5AC, MTRNR2L6, PRDM16, RPL31P20, RP11-459D22.1, TBC1D8, CTB-78O21.1, TRIM2, HMGB3P32, FUT9, LIPF, RPS27P16, RP11-182I10.2, TAS2R31, RP4-635A23.3, PTPRH, RP11-320P11.1, SRRM2, DDX17, MTRNR2L1, ALDH1A1, FAM177B, RP11-351O2.2, RP4-593M8.1, RP11-167P22.4,
RP11-506H20.2, TMEM14EP, RP11-677M14.6, AC144838.2, CAPZA3, ATP8B1, TAS2R6P, ATP8A1, RP11-656G20.1, PLEKHG7, AC004980.10, RP11-974F13.5, LIFR, RAG2, ELAPOR1, CAP2P1, VPS13C, SLC9A4, CPD, HERC1, SMG1P3, CTSE, AC104058.1, RP3-355L5.3, GGT3P,
UGT2B15, RPS20P15, TMEM63A, ENTREP1, HMGN1P2, MTRNR2L8, NPM1P26, FREM2, RP11-435I10.5, CTC-455F18.3, SLC9A2, MTUS1, CEMIP2, GPR52, NANOGP7, ACSS1, ARFGEF3, DAZ2, HDC, BNIP3P24, RP11-255E6.5, RIMBP3C, RPL7P39, AMMECR1LP1, RP11-451F14.1,
KIF13B, OR7A19P, MTCO1P11, CTB-152G17.4, TFF2, METTL21AP1, RP6-149D17.1, KMT2C, SLC12A2, SLC26A6, CTD-2302E22.5, RP11-258C19.4, RP11-627K11.3, PLCG2, RP11-384L8.2, ITPR3, MTND4P20, OGT, COBLL1, AC064850.4, RP11-266L9.3, SPATA13, GLUL, RP4-614C10.1, RP11-82K18.2,
SPON1, SERPINA4, MAP1LC3BP1, OSBPL7, RP11-611O2.6, DUX4L17, GNL2P1, MUC6, RP11-757F18.3, IGFALS, ABCC5, SPTBN1, CDC42P1, CSNK1G2P1, SMG1, AC142525.1, SFTPA1, DUOX2, RP11-147B8.4, VWA2, RP11-164H5.1, SHROOM3, VN1R7P, OR52H1, RIMKLBP1,
ANKRD36C, KRT18P15, KCNA10, RP3-431A14.4, SNX18P9, BARHL1, SNRPGP18, FARP1, RP11-955H22.4, CTD-2140B24.4, BLTP1, PKHD1, RP11-12A20.13, HIP1R, SAPCD2P3, PRELID3BP7, AC074338.5, TRGVB, HIPK2, RAP1GAP2, UBE2U, ST6GALNAC1, SFTPB, SMG1P5, RD3L,
RBM17P4, BNIP3P17, RP11-484D2.3, RNF213, RAP1GAP, SLMAP, RP3-497J21.1, RTP3, PLA2G2E, GHSR, UBR4, AC009133.23, SFTPA2, RP11-323I15.2, AC121251.1, CDCA4P4, RP3-522J7.5, ABCC3, AKR7A2P1, RP11-1H8.4, RP11-386I14.3, CTD-3199J23.6, SYNE1, ARHGEF11, PI4KA,
OR1K1, CCR3, RP1-224A6.8, AC114812.10, VPS13A, EDEM3, RP11-631M6.3, AL049758.2, ARSFP1, FAM20A, CARNS1, PTPN2P2, ABHD2, AFF4, RP11-49K24.9, ATP6V1G1P4, ERN2, ABL2, TRAK1, BNIP3P27, DDX6, USP34, CYP2C58P, OR10A6, SULT1C2

Transcription factor: ESRRG (estrogen related receptor gamma)
